Organism: Mus musculus (genes given as human orthologs)
Source: Harmonizome dataset MPO Gene-Phenotype Associations
Set type: phenotype
Association: gene-phenotype associations from phenotyping studies of knockout mice
Measurement: association by various assays depending on phenotype

Genes (11):
- SLC34A1 (solute carrier family 34 member 1)
- TRPV5 (transient receptor potential cation channel subfamily V member 5)
- CLCN5 (Cl-/H+ antiporter 5)
- HNF1A (HNF1 homeobox A)
- CYP27B1 (cytochrome P450 family 27 subfamily B member 1)
- KCNK1 (potassium two pore domain channel subfamily K member 1)
- GPRC6A (G protein-coupled receptor class C group 6 member A)
- NHERF1 (NHERF family PDZ scaffold protein 1)
- UMOD (uromodulin)
- PHEX (phosphate regulating endopeptidase X-linked)
- SLC5A2 (solute carrier family 5 member 2)

Gene list: increased urine phosphate level
Link: http://www.informatics.jax.org/searches/Phat.cgi?id=MP:0002901
